# MURC

Organism: Homo sapiens
Source: miEAA, NPInter mature

microRNAs (9):
- hsa-miR-548c-3p
- hsa-miR-498-5p
- hsa-miR-548q
- hsa-miR-656-3p
- hsa-miR-4299
- hsa-miR-22-3p
- hsa-miR-141-3p
- hsa-miR-3138
- hsa-miR-410-3p
